# ZNF208 (zinc finger protein 208)

Organism: Homo sapiens
Source: ChEA3 tissue library, endocrine glands
Content: genes co-expressed with the factor in samples of this tissue

Co-expressed genes (300):
ZNF528, CCDC171, LONP2, ZNF780B, NXNL2, ZNF254, RIC8B, BNIPL, MX2, CSMD1, PPIL4, SLC35A5, MED14, ZNF676, CCDC30, MTCO1P11, ZNF699, RP11-713H12.1, ZNF577, RPL7AP14, CYP4F30P, ATRIP, RP5-1121H13.1, ACOT11, UGT1A4,
AC006499.6, THEMIS, OR4L1, SERPINB13, MTND2P31, KARS1P3, CDKL4, KIRREL2, RP5-1063M23.3, SLC11A2, NAT16, CASK, ELMOD1, UPK3BL1, RP11-343C2.9, ASMT, CHAD, CCDC15, RASGRP4, CTD-3088G3.8, CEP68, RP1-3E10.2, CEP44, KRT26, ZNF362,
HYDIN, AP006285.1, AP006285.2, MYORG, RPL21P18, TREX1, ZNF561, HYDIN2, RP11-577H5.5, ASAH2B, RP11-452N17.1, KBTBD2, LSM6, HOATZ, GP5, PCDHGA6, TMEM106A, CTD-2206N4.4, CAPN12, RP11-427P5.2, ZNF727, CTB-50L17.14, OR11Q1P, SRPK3, C2CD3,
RP4-775C13.1, COMMD1, SLC6A14, CNOT11, TBP, TCAF2, EEF1AKMT3, TRAPPC4, AC104058.1, HNRNPA1P3, TP53AIP1, AC016582.2, BRICD5, PARP8, AC012454.4, TANC1, GUSBP1, AKR1B10, PMP2, SMAD5, KRABD5, RP11-342L8.2, TTC7B, ACAA2, NDUFA3P2,
TMC2, HOOK3, CCDC146, TBC1D32, EFNA1, NDUFB4P6, BPIFB1, ATRX, NMNAT1P1, KARS1, RP11-477L16.2, SCN2B, VIPR2, CEACAM5, HTR1DP1, RP11-376N17.4, ZNF549, AC005154.7, ZNF544, MKRN5P, C11orf98, PDCD6IPP2, RP11-317B17.4, IL15, ZNF91,
RND1, RP11-114N19.5, VNN2, MAB21L3, ARHGEF38, CROCCP2, AC124312.1, NCDN, RP11-302B13.5, RP11-354B3.1, LRRC36, PPP1R13B, PDS5A, KYNU, TMEM105, ZNF558, COG8, DUXB, SPTLC3, PRORSD1P, MGAT4C, RP11-730A19.5, RP11-655B23.1, OR52B6, ERVW-1,
RPS3AP46, PATJ, AP000769.1, ZNF859P, UTRN, RP11-1264N5.1, AGBL3, RP11-118B18.3, BNIP3P30, TMEM212, ZFP64, LRBA, KIF13A, ABCC6, VPS53, HMGN2P28, PEX2, LRIG3, OCLN, GAPDHP39, IRAK4, CPLANE1, AC005042.2, AC007679.4, AC005539.2,
NOVA2, EFCAB6, TMEM91, RP11-255H23.2, BMP2KL, RP11-162G10.1, RP11-6J24.3, PGA3, RP11-384L8.2, MCPH1, OR2A2, ZNF585B, RP3-388M5.8, ZNF471, ZNF835, KLF2P4, SLC2A3P2, RP13-36G14.3, PCM1, ZNF462, CTC-470E21.1, RPS6P20, AL645728.1, FARP1, AC026348.1,
RP11-106E7.1, CRABP2, ZNF354B, MFN1, ICE2, RP11-1348G14.1, ATP9B, PIH1D2, FGD5P1, DOCK3, CCDC148, CTD-2553L13.7, MYO5C, FGD5, AC011816.1, AFF1, STXBP4, MVB12A, AF131215.1, CCT4P2, BAZ2B, ADAM32, MCTP2, RP11-613M5.2, DMD,
OR2A3P, CUBN, NAV2, A2ML1, GDAP2, DNAH7, TNRC6B, GOLGB1, MACF1, MAPKAPK5, ADRA1A, LCOR, ALG11, RP11-402K9.1, NANOGP4, USP17L2, GCNT1P1, ZNF85, MAGI3, ROCK1, MYO9A, CEP128, OR10AD1, JCAD, RP11-73E6.2,
RPL23AP40, EFCAB13, NRDE2, PRMT8, SLC35A3, AFDN, RP11-124L9.2, POTEC, RP11-174F8.1, ZC3H6, SYNE2, POLR3DP1, RP11-231N9.1, OR52B5P, RPL17P3, CTD-2007H13.1, DAND5, ZNF728, VPS13D, RAF1P1, RPS12P10, POMK, AC022210.2, CTD-2293H3.3, RP11-812D23.1,
NDUFS5P1, MED28P3, RRAS, SLC5A3, RPL21P13, ALPK1, DDX3P1, DPH6, GRHL2, RPL7L1P12, ENTPD1, CIAPIN1P, RP11-204M4.1, GTPBP8, ATP13A4, YLPM1, ALMS1, STK33, ZNF483, ADAD1P2, PLBD1, RP11-277I20.2, TSGA10, AC007312.3, FBXL8
